regulation of insulin-like growth factor receptor signaling pathway
Drosophila melanogaster, Gene Ontology annotations

Any process that modulates the frequency, rate or extent of insulin-like growth factor receptor signaling.

Identifier: GO:0043567
Synonyms: regulation of IGF receptor signaling pathway; regulation of IGF receptor signalling pathway; regulation of insulin-like growth factor receptor signalling pathway
Parent terms: is a regulation of signal transduction
Regulates: regulates insulin-like growth factor receptor signaling pathway
Child terms with annotated genes: positive regulation of insulin-like growth factor receptor signaling pathway (1); negative regulation of insulin-like growth factor receptor signaling pathway (1)
Aspect: biological process
Evidence codes: IMP mutant phenotype

Genes annotated directly (1):
- ey (eyeless): involved in, IMP PMID:18852455

Further genes annotated to more specific terms (2):
- p53 (p53)
- pHCl-2 (pH-sensitive chloride channel 2)
